arsenic hypersensitive
Caenorhabditis elegans, WormBase phenotype annotations

Animals respond to arsenic at a lower concentration or at a shorter exposure time compared to control animals.

Identifier: WBPhenotype:0002244
Parent terms: is a metal response variant; is a chemical hypersensitive

Genes whose perturbation gives this phenotype (7):
- W09D6.9 (ncRNA): (allele) WBPaper00036020
- pcs-1 (Glutathione gamma-glutamylcysteinyltransferase): (allele) WBPaper00036020
- aip-1 (AN1-type domain-containing protein): (RNAi) WBPaper00043980
- gcs-1 (Glutamate--cysteine ligase): (RNAi) WBPaper00043980
- hsp-70 (Heat shock protein 70): (RNAi) WBPaper00043980
- hmt-1 (Heavy metal tolerance factor 1): (allele) WBPaper00036020
- gst-37 (glutathione transferase): (RNAi) WBPaper00043980
